Gene list: abnormal susceptibility to weight loss
Species: Mus musculus (genes given as human orthologs)
Database: Harmonizome dataset MPO Gene-Phenotype Associations
Description: anomaly in body weight over time when compared to the average decrease in weight in response to dietary modification, fasting or caloric restriction (Mammalian Phenotype Ontology, MP_0011118)
Link: http://www.informatics.jax.org/searches/Phat.cgi?id=MP:0011118
Set type: phenotype
Association: gene-phenotype associations from phenotyping studies of knockout mice
Measurement: association by various assays depending on phenotype

Genes (38):
ACSS1, ADAM17, AGRP, AMACR, AQP3, ATP12A, ATP8B1, B3GNT6, CTH, CYP1A1, DLL1, EIF2AK4, FADS2, GPR15, HAVCR2, HMGN3, HSPA4L, IL17RE, KLB, LIF, MAP3K8, MUC2, NLRP6, NOX4, NR0B2,
NR1I3, PADI4, PEX7, PMCH, PNRC2, SCP2, SELENOP, SGK1, TDP2, TICAM1, TKTL1, TLR4, YIPF6
